microRNA set: NONMMUG031193
Species: Mus musculus
Database: miEAA, NPInter mature

microRNAs (2):
mmu-miR-495-3p, mmu-miR-1192
